# isopropylmalate transmembrane transporter activity

Organism: Aspergillus nidulans FGSC A4
Source: Gene Ontology annotations
Aspect: molecular function
Evidence codes: IEA electronic annotation

Enables the transfer of isopropylmalate from one side of a membrane to the other.

Genes annotated directly (1):
- ANIA_00066 (putative mitochondrial oxaloacetate transporter (Oac)): enables, IEA

Identifier: GO:0034658
Parent terms: is a dicarboxylic acid transmembrane transporter activity
